# 18410693-TableS6

Organism: Homo sapiens
Source: Enrichr library GeneSigDB
Set type: gene signatures transcribed from tables of published papers
Resource: https://pubmed.ncbi.nlm.nih.gov/22110038/

Genes (71):
SCHIP1, RNF220, NSUN5P1, ATP2B4, TUBB6, HIF1A, ALOX5, MAP3K5, KIAA0930, PIK3AP1, FEZ2, LGALS1, SCP2, NAV1, MME, IGF2BP2, GIMAP4, ELK3, KMT2A, PDE4B, NUDT7, EGLN1, BABAM2, C11orf24, TCF4,
PRKCH, SH3TC1, HENMT1, BASP1, SRPRB, JADE2, LAMP5, PLXNC1, MEIS1, SORD, VAT1L, ST3GAL5, SLC35E3, CD72, MPZL1, MBNL1, TM9SF2, LY75, CD44, ERMP1, FAIM, RHOBTB3, WDSUB1, MTF2, FHIT,
PXDN, ERG, CAMK2D, ARPC2, CORO1C, POLE, ADAM10, ASAP1, STK32B, RP11-738E22.2, HOXA9, CPEB2, TPP2, GFOD1, PDE7A, DNTT, PTPRC, MYO5C, SMAD2, DNAJC1, SCPEP1

Study: PMID:18410693
